Organism: Drosophila melanogaster
Source: Gene Ontology annotations
Aspect: cellular component
Evidence codes: EXP inferred from experiment; IBA biological aspect of ancestor; IDA direct assay; IEA electronic annotation; ISS sequence or structural similarity

Genes annotated directly (23):
- bmm (brummer): is active in, IDA PMID:16054079; IDA PMID:34469730; IDA PMID:35132760; IBA
- Capr (Caprin): located in, IEA
- CG18301 (uncharacterized protein): located in, ISS
- CG2604 (uncharacterized protein): is active in, IBA | located in, IEA
- CG5167 (uncharacterized protein): is active in, IBA | located in, IEA
- garz (gartenzwerg): located in, IEA
- halo (halo): located in, IDA PMID:26906417
- Hsl (Hormone-sensitive lipase): is active in, IDA PMID:22505614; IDA PMID:35274690
- Jabba (jabba): located in, IDA PMID:23084995; IDA PMID:29326167
- klar (klarsicht): colocalizes with, IDA PMID:15647372
- Lamp1 (Lamp1): located in, IDA PMID:34469730
- Ldaf1: located in, IDA PMID:33307187
- Ldsdh1: is active in, IBA | located in, IDA PMID:28775149
- Lip4 (Lipase 4): located in, ISS
- LPCAT (Lysophosphatidylcholine acyltransferase): located in, IDA PMID:25491198; IEA
- Lsd-1: colocalizes with, IDA PMID:12077142 | is active in, IDA PMID:38968125; IBA | located in, IDA PMID:12077142; IDA PMID:21035762; IDA PMID:22505614; IEA
- Lsd-2: is active in, IDA PMID:14550535; IDA PMID:16051169; IDA PMID:22505614; IDA PMID:35132760; 3 more | located in, IDA PMID:12077142; IDA PMID:12676093; IDA PMID:14550535; IEA
- puml (pummelig): is active in, IBA | located in, IDA PMID:31164391; IEA
- Rab40 (Rab40): colocalizes with, IDA PMID:34469730
- Seipin (seipin): located in, IDA PMID:27564575; IDA PMID:33307187; IEA
- spartin (spartin): located in, IEA
- spas (spastin): located in, EXP PMID:25875445; IEA
- sturkopf (sturkopf): is active in, IBA | located in, IDA PMID:23525007; EXP PMID:27836991; IEA

Genes annotated directly: is active in, IBA (7):
CG13833, Acsl, CG17121, firl, CG9265, CG15629, dob

GO term: lipid droplet
An intracellular non-membrane-bounded organelle comprising a matrix of coalesced lipids surrounded by a phospholipid monolayer. May include associated proteins.
Identifier: GO:0005811
Synonyms: adiposome; lipid body; lipid particle
Parent terms: is a intracellular membraneless organelle
